Set: PMC7940623-41467 2021 21725 MOESM11 ESM.xlsx-Extended Data Table 9 regulons-HOXB8 HOXB8
Species: Homo sapiens
Database: Enrichr library Rummagene transcription factors
Study: PMC7940623
Set type: gene sets mined from supplementary tables of open-access papers
Resource: https://rummagene.com/

Genes (19):
- CAMKK1 (calcium/calmodulin dependent protein kinase kinase 1)
- DCLK2 (doublecortin like kinase 2)
- DLG2 (discs large MAGUK scaffold protein 2)
- HOXB7 (homeobox B7)
- HOXB8 (homeobox B8)
- IGFBP3 (insulin like growth factor binding protein 3)
- KAZALD1 (Kazal type serine peptidase inhibitor domain 1)
- KCNQ4 (potassium voltage-gated channel subfamily Q member 4)
- LYPD6 (LY6/PLAUR domain containing 6)
- MAF (MAF bZIP transcription factor)
- NPAS4 (neuronal PAS domain protein 4)
- RBMS2 (RNA binding motif single stranded interacting protein 2)
- SCRT1 (scratch family transcriptional repressor 1)
- SHANK1 (SH3 and multiple ankyrin repeat domains 1)
- SLCO5A1 (solute carrier organic anion transporter family member 5A1)
- SORCS3 (sortilin related VPS10 domain containing receptor 3)
- TBX2 (T-box transcription factor 2)
- UNC5C (unc-5 netrin receptor C)
- VWC2 (von Willebrand factor C domain containing 2)
